MOLYBDENUM LEVELS
Homo sapiens, Enrichr library GWAS Catalog 2025

Set type: genes mapped to variants associated with a trait
Resource: https://www.ebi.ac.uk/gwas

Genes (20):
RAPGEF2, TET2, CUBN, PRAMEF1, LEPR, LRFN5, LY6H, INTS8, TNS3, TMEM196, TMEM120B, CXXC4, RARB, VGLL3, IGFBP3, E2F3, WWOX, SIRT1, PRAMEF11, IFNLR1
